Transcription factor: MAFG (MAF bZIP transcription factor G)
Species: Homo sapiens
Database: ChEA3 tissue library, brain
Content: genes co-expressed with the factor in samples of this tissue

Co-expressed genes (300):
UCHL1, DNAJC5, CEP170B, ATP13A2, GRK2, CALY, NBL1, SV2A, SYNGR3, KLC1, THY1, CDK5R2, ATP6V0A1, AP2M1, PPP6R1, MAP1LC3A, PNPLA6, GRINA, TMEM59L, GIT1, TESK1, NCS1, SCAF1, PRKAR1B, PFKP,
SCAMP5, MAPRE3, GDI1, PTPRN, ADGRL1, RAB3A, DMTN, ARF3, GNAO1, MEF2D, PNMA8B, KIF1A, DGKZ, SPRYD3, SEPTIN5, FAM219A, TUBA4A, FKBP8, PPP1R12C, DIRAS1, EPB41L1, SNPH, MAPK8IP1, RUSC2, TOLLIP,
RUNDC3A, PPP1R9B, SEZ6L2, ZER1, ADGRB2, BRSK1, SYNPO, ATP6V0E2, KLC2, ELFN2, CEND1, SH3GLB2, ARHGDIG, EEF1A2, TMEM130, SYP, TOM1L2, ATXN7L3, HDAC5, JPH3, RAB6B, ABR, CLSTN1, SLC22A17, PTPA,
VAMP2, CACNB1, SYT7, HK1, CAPNS1, NSMF, MINK1, ANXA6, CLIP2, MAFK, MTCH1, ATP2A2, CARMIL2, LYNX1, ABHD8, PSAP, NPTXR, STXBP1, PRNP, FBXO41, DLGAP3, NDRG4, PDZD4, CTSD, PRKACA,
SIN3B, PANX2, NAPA, ARHGDIA, ARHGEF4, PIP5K1C, SULT4A1, PPP2R5B, MGLL, GNB1, RIMS3, TMEM179, APBB1, KCNAB2, PSD, SBF1, RNF187, ENTPD6, SYN1, FAIM2, EVI5L, USP5, PITPNM2, STX1A, CAMTA2,
WBP2, ABCA3, PDE4A, BEGAIN, LMTK3, NOMO2, NDFIP1, TLE5, CAMK2B, RAB15, CALM3, ATP6AP1, CLIP3, ASPNAT, OLFM1, FBXO2, MAPK8IP2, JADE2, IQSEC2, RELL2, SYNGR1, SMIM10L2A, DVL1, CTIF, YWHAH,
MAPT, GABARAPL1, PPFIA3, MGAT5B, OGDHL, IQSEC1, RAB11FIP5, BHLHE40, DLG4, PLD3, TTC9B, RCAN2, JPH4, KLHDC3, GAS2L1, PACSIN1, ITPK1, DCTN1, PI4KA, AGAP3, BSG, ATP1A3, RP11-295K3.1, BTBD2, NFE2L1,
PITPNM3, PDXP, DNM1, MBOAT7, MAPK3, OPTN, EPHB6, PPP2R2C, TMEM151A, KNDC1, PHF24, BASP1, CLSTN3, ADAP1, CBX6, REEP2, PLEKHM2, SNCB, MLF2, DPP7, NCDN, PNMA3, PTGES2, KIFC2, ICAM5,
PCSK1N, ABLIM3, YPEL3, SPATA20, ANKRD52, GSK3A, MAP3K10, ASPHD1, KCNH3, PRRT1, EPDR1, PINK1, NPTN, CLTB, STX1B, CLEC2L, PRKCG, PACS1, APLP1, B4GALNT1, SLC6A17, KCNF1, SHISA4, NPM2, ATP1A1,
IGSF8, STMN3, MAPK8IP3, HCN2, ABHD12, SH3PXD2A, MAP1LC3B, RIMS4, ITM2C, SLC25A23, DUSP8, RAPGEFL1, RUSF1, GABBR1, ENO2, MAP4, SARAF, SIRPA, ATP6V0C, LHFPL4, RHBDD2, KIF3C, SHISA7, DYNC1I1, AJM1,
FBXW5, EHD3, CPLX1, RAP1GAP2, DNAJB2, CLPTM1, SCN3B, TNK2, NRXN2, CLUH, NGEF, TFE3, FBXL16, SCN2B, CPNE7, RPS6KA4, IRF2BP1, RNF11, CNTNAP1, CD99L2, PALM, SLC8A2, EXTL1, LGI3, CAMK2N2,
CHRM1, FAM163B, CPLX2, INTS1, KCNJ9, SQSTM1, RP5-1187M17.10, PLPPR2, DDN, ZBTB4, ZC3H7B, FAM131B, NEURL1, PKM, TPPP, FLOT1, VWA5B2, ARHGAP23, SLC4A3, GOLGA7B, RTN1, CHST1, MFSD6, NCEH1, UNC5A
